PMC139401__F2
Homo sapiens, Harmonizome dataset PFOCR Pathway Figure Associations 2024

TLR signal transduction pathways (Pathway Figure Optical Character Recognition, )

Study: PMC139401
Link: https://pfocr.wikipathways.org/figures/PMC139401__F2.html
Set type: pathway
Association: protein-pathway associations extracted from figures in published literature
Measurement: association by literature curation

Genes (8):
IL1B, MAL, MYD88, STAT1, TIRAP, TLR2, TLR4, TRAF6
